# mitochondrial protein quality control

Organism: Homo sapiens
Source: Gene Ontology annotations
Aspect: biological process
Evidence codes: IDA direct assay; IMP mutant phenotype

The chemical reactions and pathways resulting in the breakdown of misfolded proteins in the mitochondrion, which are targeted for degradation.

Genes annotated directly (4):
- AFG1L (AFG1 like ATPase): involved in, IMP PMID:27323408
- TMEM126A (transmembrane protein 126A): involved in, IDA PMID:38199007
- OXA1L (OXA1L mitochondrial inner membrane insertase): involved in, IDA PMID:38199007
- AFG3L2 (AFG3 like matrix AAA peptidase subunit 2): involved in, IDA PMID:26504172; IDA PMID:30683687; IDA PMID:34718584

Identifier: GO:0141164
Parent terms: is a protein quality control for misfolded or incompletely synthesized proteins
